Organism: Homo sapiens
Source: Probes & Drugs

Targets (15):
- ABCB11 (ATP binding cassette subfamily B member 11): biochemical pActivity 4.54
- ADORA3 (adenosine A3 receptor): biochemical pActivity 4.81
- ADRA1A (adrenoceptor alpha 1A): cellular pActivity 6.41
- ADRA2A (adrenoceptor alpha 2A): biochemical pActivity 4.99
- CHRM1 (cholinergic receptor muscarinic 1): cellular pActivity 5.0
- DRD1 (dopamine receptor D1): biochemical pActivity 5.61
- DRD3 (dopamine receptor D3): biochemical pActivity 6.54
- DRD4 (dopamine receptor D4): agonist, antagonist
- HTR1A (5-hydroxytryptamine receptor 1A): agonist; biochemical pActivity 9.0; cellular pActivity 6.2
- HTR2A (5-hydroxytryptamine receptor 2A): antagonist; biochemical pActivity 7.31
- KCNH2 (potassium voltage-gated channel subfamily H member 2): biochemical pActivity 4.89
- OPRM1 (opioid receptor mu 1): biochemical pActivity 5.88
- SLC18A2 (solute carrier family 18 member A2): biochemical pActivity 7.14
- SLC6A4 (solute carrier family 6 member 4): biochemical pActivity 4.75
- TBXA2R (thromboxane A2 receptor): cellular pActivity 4.98

Compound: FLIBANSERIN
